# Waardenburg syndrome type 1

Organism: Danio rerio
Source: Alliance of Genome Resources disease annotations
Evidence codes: IEA electronic annotation

A Waardenburg syndrome characterized by autosomal dominant inheritance of congenital deafness; pigmentation anomalies of eyes, hair, and skin; and dystopia canthorum that has material basis in heterozygous mutation in the PAX3 gene on chromosome 2q36.

Associated genes (4):
- mitfa (melanocyte inducing transcription factor a): implicated via orthology, IEA based on Mitf (Mmu)
- mitfb (melanocyte inducing transcription factor b): implicated via orthology, IEA based on Mitf (Mmu)
- pax3a (paired box 3a): implicated via orthology, IEA based on PAX3 (Hsa), Pax3 (Mmu)
- pax3b (paired box 3b): implicated via orthology, IEA based on PAX3 (Hsa), Pax3 (Mmu)

Identifier: DOID:0110948
Synonyms: Waardenburg's syndrome type 1; Waardenburg syndrome type I; Waardenburg syndrome with dystopia canthorum; WS1
Parent terms: is a Waardenburg syndrome
